Relations of Homo sapiens TPT1P8 in curated interaction databases, through Pathway Commons

TPT1P8 interacts with CHMP4C (BioGRID) [PMID 31586073]; ZFP36L2 (BioGRID) [PMID 29449217].